# anti-basement membrane glomerulonephritis

Organism: Danio rerio
Source: Alliance of Genome Resources disease annotations
Evidence codes: IEA electronic annotation

A Goodpasture syndrome that is characterized by damage to only kidney capillaries.

Associated genes (50):
- agt (angiotensinogen): marker via orthology, IEA based on Agt (Rno)
- agtr1b (angiotensin II receptor, type 1b): marker via orthology, IEA based on Agtr1a (Rno)
- baxa (BCL2 associated X, apoptosis regulator a): marker via orthology, IEA based on Bax (Rno)
- bcl2a (BCL2 apoptosis regulator a): marker via orthology, IEA based on Bcl2 (Rno)
- ccl35.1 (chemokine (C-C motif) ligand 35, duplicate 1): marker via orthology, IEA based on Ccl4 (Rno), Ccl5 (Rno)
- ccl35.2 (chemokine (C-C motif) ligand 35, duplicate 2): marker via orthology, IEA based on Ccl2 (Rno), Ccl4 (Rno), Ccl5 (Rno) | implicated via orthology, IEA based on Ccl2 (Rno)
- ccl38.1 (chemokine (C-C motif) ligand 38, duplicate 1): marker via orthology, IEA based on Ccl2 (Rno)
- ccl38.6 (chemokine (C-C motif) ligand 38, duplicate 6): marker via orthology, IEA based on Ccl2 (Rno)
- cd28 (CD28 molecule): implicated via orthology, IEA based on CTLA4 (Hsa)
- cd40lg (CD40 ligand): implicated via orthology, IEA based on Cd40lg (Rno)
- clu (clusterin): marker via orthology, IEA based on Clu (Rno)
- csf1a (colony stimulating factor 1a (macrophage)): implicated via orthology, IEA based on Csf1 (Rno)
- csf1b (colony stimulating factor 1b (macrophage)): implicated via orthology, IEA based on Csf1 (Rno)
- csf1ra (colony stimulating factor 1 receptor, a): implicated via orthology, IEA based on Csf1r (Rno)
- csf1rb (colony stimulating factor 1 receptor, b): implicated via orthology, IEA based on Csf1r (Rno)
- cxcl12a (C-X-C motif chemokine ligand 12a): marker via orthology, IEA based on Cxcl12 (Rno)
- cxcl12b (C-X-C motif chemokine ligand 12b): marker via orthology, IEA based on Cxcl12 (Rno)
- cxcl32b.1 (chemokine (C-X-C motif) ligand 32b, duplicate 1): marker via orthology, IEA based on Xcl1 (Rno)
- dusp1 (dual specificity phosphatase 1): marker via orthology, IEA based on Dusp1 (Rno)
- il10 (interleukin 10): implicated via orthology, IEA based on Il10 (Rno)
- il17a/f1 (interleukin 17a/f1): implicated via orthology, IEA based on Il17a (Rno)
- il17a/f2 (interleukin 17a/f2): implicated via orthology, IEA based on Il17a (Rno)
- il17a/f3 (interleukin 17a/f3): implicated via orthology, IEA based on Il17a (Rno)
- il1b (interleukin 1, beta): marker via orthology, IEA based on Il1b (Rno)
- il1fma (interleukin-1 family member A): implicated via orthology, IEA based on Il1rn (Rno)
- itga4 (integrin subunit alpha 4): implicated via orthology, IEA based on Itga4 (Rno)
- mapk14a (mitogen-activated protein kinase 14a): marker via orthology, IEA based on Mapk14 (Rno)
- mapk14b (mitogen-activated protein kinase 14b): marker via orthology, IEA based on Mapk14 (Rno)
- mapk8a (mitogen-activated protein kinase 8a): marker via orthology, IEA based on Mapk8 (Rno)
- mapk8b (mitogen-activated protein kinase 8b): marker via orthology, IEA based on Mapk8 (Rno)
- mhc2d8.45b1 (major histocompatibility complex class II d8.45b1): implicated via orthology, IEA based on HLA-DPB1 (Hsa); IEA based on HLA-DRB1 (Hsa)
- mhc2dab (major histocompatibility complex class II DAB gene): implicated via orthology, IEA based on HLA-DPB1 (Hsa); IEA based on HLA-DRB1 (Hsa)
- mhc2dbb (major histocompatibility complex class II DBB gene): implicated via orthology, IEA based on HLA-DPB1 (Hsa); IEA based on HLA-DRB1 (Hsa)
- mhc2dcb (major histocompatibility complex class II DCB gene): implicated via orthology, IEA based on HLA-DRB1 (Hsa); IEA based on HLA-DPB1 (Hsa)
- mhc2dgb (major histocompatibility complex class II DGB gene): implicated via orthology, IEA based on HLA-DPB1 (Hsa); IEA based on HLA-DRB1 (Hsa)
- mif (macrophage migration inhibitory factor): implicated via orthology, IEA based on Mif (Rno)
- mmp14a (matrix metallopeptidase 14a (membrane-inserted)): marker via orthology, IEA based on Mmp14 (Rno)
- mmp14b (matrix metallopeptidase 14b (membrane-inserted)): marker via orthology, IEA based on Mmp14 (Rno)
- nos2a (nitric oxide synthase 2a, inducible): marker via orthology, IEA based on Nos2 (Rno)
- nos2b (nitric oxide synthase 2b, inducible): marker via orthology, IEA based on Nos2 (Rno)
- ptk2ba (protein tyrosine kinase 2 beta, a): marker via orthology, IEA based on Ptk2b (Rno)
- ptk2bb (protein tyrosine kinase 2 beta, b): marker via orthology, IEA based on Ptk2b (Rno)
- rapgef1a (Rap guanine nucleotide exchange factor (GEF) 1a): marker via orthology, IEA based on Rapgef1 (Rno)
- rapgef1b (Rap guanine nucleotide exchange factor (GEF) 1b): marker via orthology, IEA based on Rapgef1 (Rno)
- sele (selectin E): implicated via orthology, IEA based on Selp (Rno)
- selp (selectin P): implicated via orthology, IEA based on Selp (Rno)
- slit2 (slit homolog 2 (Drosophila)): marker via orthology, IEA based on Slit2 (Rno)
- syk (spleen tyrosine kinase): implicated via orthology, IEA based on Syk (Rno)
- tnfa (tumor necrosis factor a (TNF superfamily, member 2)): marker via orthology, IEA based on Tnf (Rno)
- zgc:153993 (zgc:153993): marker via orthology, IEA based on Bax (Rno)

Identifier: DOID:4780
Synonyms: anti-GBM glomerulonephritis; anti-GBM nephritis; anti-glomerular basement membrane glomerulonephritis
Parent terms: is a glomerulonephritis; is a Goodpasture syndrome
